ATP-dependent activity, acting on DNA
Aspergillus nidulans FGSC A4, Gene Ontology annotations

Catalytic activity that acts to modify DNA, driven by ATP hydrolysis.

Identifier: GO:0008094
Synonyms: adenosinetriphosphatase (DNA-dependent); ATPase activity, acting on DNA; ATPase, acting on DNA; DNA dependent ATPase activity; DNA-dependent adenosinetriphosphatase activity; DNA-dependent ATPase activity
Parent terms: is a catalytic activity, acting on DNA; is a ATP-dependent activity
Child terms with annotated genes: DNA helicase activity (29); DNA clamp loader activity (5); DNA topoisomerase type II (double strand cut, ATP-hydrolyzing) activity (2); DNA translocase activity (2); DNA/RNA helicase activity (4); ATP-dependent chromatin remodeler activity (13); ATP-dependent DNA damage sensor activity (12)
Aspect: molecular function
Evidence codes: IBA biological aspect of ancestor; IEA electronic annotation; ISS sequence or structural similarity

Genes annotated directly (4):
- ANIA_01237 (recombinase RAD51): enables, IBA; IEA
- ANIA_04272 (DNA repair protein RAD16): enables, IBA | contributes to, IEA
- ANIA_09092 (uncharacterized protein): enables, IBA; IEA
- rad5: enables, IBA; ISS

Genes annotated directly: enables, IBA (7):
- ANIA_02256 (DEAD/DEAH box helicase)
- ANIA_05483 (DEAD/DEAH box helicase)
- ANIA_01961 (uncharacterized protein)
- ANIA_10145 (putative DNA repair protein (Rad57))
- ANIA_06076 (putative SNF2 family helicase)
- ANIA_10794 (uncharacterized protein)
- ANIA_07538 (putative SNF2 family helicase/ATPase)

Genes annotated directly: enables, IEA (7):
- ANIA_01255 (chromatin-remodeling ATPase CHD1)
- ANIA_01956 (putative chromatin remodeling complex subunit (Chd3))
- ANIA_03797 (ATP-dependent helicase)
- ANIA_06300 (replication factor C subunit 5)
- ANIA_09436 (TFIIH/NER complex ATP-dependent 5'-3' DNA helicase subunit RAD3)
- rvb1 (RuvB family ATP-dependent DNA helicase pontin)
- rvb2 (RuvB family ATP-dependent DNA helicase reptin)

Further genes annotated to more specific terms (53):
dbp9, ANIA_01564, ANIA_05992, ANIA_10677, ANIA_02255, chl1, msh3, ANIA_05406, ANIA_00855, ANIA_05617, ANIA_10757, ANIA_02973, ANIA_01479, ANIA_08064, ANIA_06517, ANIA_07994, ANIA_06303, ANIA_05278, ku80, ANIA_01024, ANIA_03834, swr1, ANIA_10621, ANIA_04365, ANIA_08259,
ANIA_02969, ANIA_06707, ANIA_04432, ANIA_00228, ANIA_02087, ino80, ANIA_02739, ANIA_01708, ANIA_07652, ANIA_06070, ANIA_00646, ANIA_02278, ANIA_00126, ANIA_10191, ANIA_02491, ANIA_06316, mph1, ANIA_06728, ANIA_05092, ku70, ANIA_05643, ANIA_07103, ANIA_10043, ANIA_08201, ANIA_03653,
ANIA_10497, pif1, ANIA_05514
